# protein kinase regulator activity

Organism: Xenopus laevis
Source: Gene Ontology annotations
Aspect: molecular function
Evidence codes: IEA electronic annotation; ISS sequence or structural similarity

Modulates the activity of a protein kinase, an enzyme which phosphorylates a protein.

Genes annotated directly (2):
- apc.L (adenomatous polyposis coli L homeolog): enables, ISS
- csnk2b.S (casein kinase 2 beta S homeolog): enables, IEA

Further genes annotated to more specific terms (74):
- alkal1.L (fALK and LTK ligand 1 L homeolog)
- alkal2.L (ALK and LTK ligand 2 L homeolog)
- alkal2.S (ALK and LTK ligand 2 S homeolog)
- atad3a.L (ATPase family, AAA domain containing 3A L homeolog)
- atad3a.S (ATPase family, AAA domain containing 3A S homeolog)
- camk2n2.S (calcium/calmodulin-dependent protein kinase II inhibitor 2 S homeolog)
- ccna2.L (cyclin A2 L homeolog)
- ccna2.S (cyclin A2 S homeolog)
- ccnb1.2.L (cyclin B1 gene 2 L homeolog)
- ccnb1.2.S (cyclin B1 gene 2 S homeolog)
- ccnb1.L (cyclin B1 L homeolog)
- ccnb1.S (cyclin B1 S homeolog)
- ccnb2.L (cyclin B2 L homeolog)
- ccnb2.S (cyclin B2 S homeolog)
- ccnb3.L (cyclin B3 L homeolog)
- ccnb3.S (cyclin B3 S homeolog)
- ccnc.L (cyclin C L homeolog)
- ccnd2.L (cyclin D2 L homeolog)
- ccnd2.S (cyclin D2 S homeolog)
- ccnh.L (cyclin H L homeolog)
- ccnk.L (cyclin K L homeolog)
- ccnk.S (cyclin K S homeolog)
- ccnl1.L (cyclin L1 L homeolog)
- ccnl1.S (cyclin L1 S homeolog)
- ccnl2.L (cyclin L2 L homeolog)
- ccnl2.S (cyclin L2 S homeolog)
- ccnq.S (cyclin Q S homeolog)
- ccnt1.L (cyclin T1 L homeolog)
- ccnt1.S (cyclin T1 S homeolog)
- ccnt2.L (cyclin T2 L homeolog)
- ccnt2.S (cyclin T2 S homeolog)
- cdk5r1.L (cyclin-dependent kinase 5, regulatory subunit 1 (p35) L homeolog)
- cdk5r1.S (cyclin-dependent kinase 5, regulatory subunit 1 (p35) S homeolog)
- cdk5r1l.L (cyclin-dependent kinase 5, regulatory subunit 1 (p35) like L homeolog)
- cdk5r1l.S (cyclin-dependent kinase 5, regulatory subunit 1 (p35) like S homeolog)
- cdk5r2.L (cyclin-dependent kinase 5, regulatory subunit 2 (p39) L homeolog)
- cdk5r2.S (cyclin-dependent kinase 5, regulatory subunit 2 (p39) S homeolog)
- cdkn1a.L (cyclin-dependent kinase inhibitor 1A L homeolog)
- cdkn1a.S (cyclin-dependent kinase inhibitor 1A S homeolog)
- cdkn1b.S (cyclin-dependent kinase inhibitor 1B (p27, Kip1) S homeolog)
- cdknx.L (cyclin-dependent kinase inhibitor xic1 L homeolog)
- cks1b.L (CDC28 protein kinase regulatory subunit 1B L homeolog)
- cks1b.S (CDC28 protein kinase regulatory subunit 1B S homeolog)
- cks2.L (CDC28 protein kinase regulatory subunit 2 L homeolog)
- cks2.S (CDC28 protein kinase regulatory subunit 2 S homeolog)
- grm5.S (glutamate receptor, metabotropic 5 S homeolog)
- hexim1.L (hexamethylene bis-acetamide inducible 1 L homeolog)
- hexim1.S (hexamethylene bis-acetamide inducible 1 S homeolog)
- inka1.L (inka box actin regulator 1 L homeolog)
- inka1.S (inka box actin regulator 1S homeolog)
- inka2.L (inka box actin regulator 2 L homeolog)
- mnat1.L (MNAT1, CDK activating kinase assembly factor L homeolog)
- nbn.L (nibrin L homeolog)
- nek9.L (NIMA-related kinase 9 L homeolog)
- pkia.S (protein kinase (cAMP-dependent, catalytic) inhibitor alpha S homeolog)
- pkib.L (protein kinase (cAMP-dependent, catalytic) inhibitor beta L homeolog)
- pkig.L (protein kinase (cAMP-dependent, catalytic) inhibitor gamma L homeolog)
- pkig.S (protein kinase (cAMP-dependent, catalytic) inhibitor gamma S homeolog)
- prkar1a.L (protein kinase cAMP-dependent type I regulatory subunit alpha L homeolog)
- prkar1a.S (protein kinase cAMP-dependent type I regulatory subunit alpha S homeolog)
- prkar1b.L (protein kinase, cAMP-dependent, regulatory subunit type I beta L homeolog)
- prkar1b.S (protein kinase, cAMP-dependent, regulatory subunit type I beta S homeolog)
- prkar2a.L (protein kinase, cAMP-dependent, regulatory subunit type II alpha L homeolog)
- prkar2a.S (protein kinase, cAMP-dependent, regulatory subunit type II alpha S homeolog)
- prkar2b.L (protein kinase, cAMP-dependent, regulatory subunit type II beta L homeolog)
- prkar2b.S (protein kinase, cAMP-dependent, regulatory subunit type II beta S homeolog)
- rad50.L (RAD50 homolog, double strand break repair protein L homeolog)
- rad50.S (RAD50 homolog, double strand break repair protein S homeolog)
- stk11.L (serine/threonine kinase 11 L homeolog)
- stk11.S (serine/threonine kinase 11 S homeolog)
- strada.L (STE20-related kinase adaptor alpha L homeolog)
- strada.S (STE20-related kinase adaptor alpha S homeolog)
- stradb.L (STE20-related kinase adaptor beta L homeolog)
- topbp1.L (DNA topoisomerase II binding protein 1 L homeolog)

Identifier: GO:0019887
Parent terms: is a kinase regulator activity
Child terms with annotated genes: protein kinase inhibitor activity (16); cAMP-dependent protein kinase regulator activity (12); cyclin-dependent protein kinase regulator activity (42); protein kinase activator activity (21)
